# MIXL1 (Mix paired-like homeobox)

Organism: Homo sapiens
Source: ChEA3 tissue library, circulatory
Content: genes co-expressed with the factor in samples of this tissue

Co-expressed genes (300):
LIN52, PLD5, NOG, SLC60A2P1, PCDHA5, ZNF280B, SIX3, GJD2, RP11-15G8.1, POU2F3, MIX23, UNGP1, SLC7A9, GBP1P1, LLNLF-187D8.1, KB-1980E6.2, DLX6, RPS13P2, RP11-354K4.1, RP13-93L13.2, SLC25A48, BTN3A2, DCD, TTLL2, RP11-492D6.3,
CNDP1, ZNF688, ADD2, AC073055.2, RP11-154D6.2, APOOL, RPL23AP87, RP1-296G17.3, BICDL2, SLITRK2, CRB1, TDRD12, RP5-928E24.4, AMER3, CIROZ, EEF1A1P31, CTD-2369P2.10, KCNG4, PDZD7, UBTFL9, ARID3A, AC006509.7, LYPD4, MYO3B, ABC13-47656900H15.1,
ZNF99, EIF5AP2, AC013474.4, HMGN2P17, CTSW, RP11-113I24.1, SCYL3, TTC22, CCNB3P1, HNF4A, ELAVL3, STK31, CELF5, GGT6, TBX6, FAM124A, NEK8, GCM1, RPS3AP46, CNOT9, PNPLA1, PPM1N, FAM76A, PCDHB1, PDGFA,
Z97634.3, ARHGEF26, GRM3, PGBD5, METTL2A, OR51E2, ABC7-42418200C9.1, ANKRD36BP1, RP1-190J20.2, PPIL6, RP11-480I12.9, RIPPLY3, SLC35F1, OR9Q1, MARCHF6, CRIPT, WDR36, LRRC4C, IQCN, RIC8B, HTATSF1P1, TBXA2R, NUTF2, BCL2L14, AC004386.4,
RP11-209M4.1, TAT, LRTM1, AC002429.5, ADH6, ZDHHC8BP, PLAG1, MTHFD2P1, SENP7, AICDA, CDHR4, ANKS1B, CAPN12, RP11-617J18.1, AC091493.1, SLC17A8, CHST5, NKX3-1, SYT12, ADAM29, ARX, ITPRIPL1, THRB, RP11-629F19.1, TTC39C,
CNR2, UBTFL11, CTC-479C5.12, CRIPTO3, SLC3A1, CNEP1R1, PCNX2, FFAR2, NMD3, EIF3EP2, OPRK1, RP11-358L22.2, IFNL3P1, CNOT7, LCMT2, GRIN2A, SYT14, CICP27, PER2, KLK11, CTD-2521M24.4, TBR1, KLHL35, KAT7, DCAKD,
G6PC2, FUT2BP, ARF6, GEMIN6, HOMER2, CACNA1E, SLC25A45, AC013470.8, ASIC2, RAD52, MS4A10, PAQR7, PAN3, RP11-451G4.2, AARS1P1, ABC12-47043100G14.2, ABHD17AP7, AC003958.6, AC004062.2, AC004866.1, AC005040.3, AC005042.1, AC005176.1, AC005176.3, AC005178.1,
AC005626.3, AC005741.2, AC005777.3, AC005794.1, AC006070.12, AC006133.7, AC006328.1, AC006328.9, AC006335.10, AC006390.4, AC006499.9, AC007115.3, AC007322.1, AC007322.3, AC007322.5, AC007742.3, AC007967.2, AC007967.4, AC008622.1, AC008641.1, AC008984.7, AC009161.1, LINC03052, AC009237.6, AC009477.7,
AC009480.4, AC009491.1, AC009892.2, AC009947.5, AC009969.1, AC010086.5, AC010141.1, AC010141.6, AC010141.8, AC010154.2, AC010518.2, AC010518.3, AC011233.2, AC011380.1, AC012005.2, AC012075.1, AC012363.1, AC013410.2, AC013442.1, AC015818.6, AC016734.1, AC018696.4, AC018880.1, AC018902.1, AC019185.3,
AC022210.1, AC023274.4, AC023274.6, AC024082.3, AC026449.1, AC027124.2, AC027124.3, AC053503.2, AC055866.1, AC062016.3, AC063956.1, AC063956.2, AC068287.1, AC069499.1, AC073130.2, AC073464.6, AC078974.2, AC087499.8, AC087651.1, AC090955.5, AC091069.1, AC091304.1, AC092170.1, AC092601.1, AC092628.3,
AC097463.2, AC097499.2, AC098784.1, AC103563.3, AC103563.6, AC104581.1, AC105009.1, AC106901.1, AC112719.1, AC114755.2, AC126407.1, AC127391.3, AC133104.2, AC136616.3, AC137675.1, AC138623.1, AC171558.2, ADAM20P3, AF196972.10, AF228730.5, AF238380.8, AGPAT5P1, AL031601.4, AL049872.1, AL135842.1,
AL138751.1, AL158839.1, AL162426.1, AL356135.1, AL591704.7, AL645922.1, AP000244.11, AP000350.8, AP000567.27, AP000648.3, AP000705.6, AP000859.4, AP001506.1, AP001888.1, AP006294.2, AP1B1P2, APOOP3, ARAFP1, ARAFP2, ARAFP3, ARL2BPP7, ARL2BPP8, ARL5AP1, ATP5MC1P8, ATP6V0E1P4
